Organism: Homo sapiens
Source: Harmonizome dataset HPO Gene-Disease Associations
Set type: phenotype
Association: gene-phenotype associations by mapping disease genes to disease phenotypes
Measurement: association by data aggregation

Genes (131):
- AASS (aminoadipate-semialdehyde synthase)
- ABCD4 (ATP binding cassette subfamily D member 4)
- ACADM (acyl-CoA dehydrogenase medium chain)
- ADK (adenosine kinase)
- AGK (acylglycerol kinase)
- AHCY (adenosylhomocysteinase)
- ALDH4A1 (aldehyde dehydrogenase 4 family member A1)
- ALDOB (aldolase, fructose-bisphosphate B)
- AMT (aminomethyltransferase)
- ARG1 (arginase 1)
- ASL (argininosuccinate lyase)
- ASS1 (argininosuccinate synthase 1)
- ATP5F1E (ATP synthase F1 subunit epsilon)
- ATP7B (ATPase copper transporting beta)
- ATPAF2 (ATP synthase mitochondrial F1 complex assembly factor 2)
- BCKDHA (branched chain keto acid dehydrogenase E1 subunit alpha)
- BCKDHB (branched chain keto acid dehydrogenase E1 subunit beta)
- BCKDK (branched chain keto acid dehydrogenase kinase)
- BCS1L (BCS1 ubiquinol-cytochrome c reductase complex chaperone)
- CA5A (carbonic anhydrase 5A)
- CAMKMT (calmodulin-lysine N-methyltransferase)
- CASR (calcium sensing receptor)
- CBS (cystathionine beta-synthase)
- CLCN5 (Cl-/H+ antiporter 5)
- COA5 (cytochrome c oxidase assembly factor 5)
- COX10 (cytochrome c oxidase assembly factor heme A:farnesyltransferase COX10)
- COX14 (cytochrome c oxidase assembly factor COX14)
- COX20 (cytochrome c oxidase assembly factor COX20)
- COX6B1 (cytochrome c oxidase subunit 6B1)
- CPS1 (carbamoyl-phosphate synthase 1)
- CTH (cystathionine gamma-lyase)
- CTNS (cystinosin, lysosomal cystine transporter)
- CYP27B1 (cytochrome P450 family 27 subfamily B member 1)
- DBT (dihydrolipoamide branched chain transacylase E2)
- DECR1 (2,4-dienoyl-CoA reductase 1)
- DGUOK (deoxyguanosine kinase)
- DHTKD1 (dehydrogenase E1 and transketolase domain containing 1)
- DLD (dihydrolipoamide dehydrogenase)
- DNAJC19 (DnaJ heat shock protein family (Hsp40) member C19)
- EHHADH (enoyl-CoA hydratase and 3-hydroxyacyl CoA dehydrogenase)
- ETFA (electron transfer flavoprotein subunit alpha)
- ETFB (electron transfer flavoprotein subunit beta)
- ETFDH (electron transfer flavoprotein dehydrogenase)
- FAH (fumarylacetoacetate hydrolase)
- FARS2 (phenylalanyl-tRNA synthetase 2, mitochondrial)
- FASTKD2 (FASTK mitochondrial RNA regulator 2)
- FBXL4 (F-box and leucine rich repeat protein 4)
- FH (fumarate hydratase)
- FTCD (formimidoyltransferase cyclodeaminase)
- GALE (UDP-galactose-4-epimerase)
- GALT (galactose-1-phosphate uridylyltransferase)
- GATM (glycine amidinotransferase)
- GCH1 (GTP cyclohydrolase 1)
- GCSH (glycine cleavage system protein H)
- GLDC (glycine decarboxylase)
- GLYCTK (glycerate kinase)
- GNMT (glycine N-methyltransferase)
- GRHPR (glyoxylate and hydroxypyruvate reductase)
- GUCY2D (guanylate cyclase 2D, retinal)
- HCFC1 (host cell factor C1)
- HGD (homogentisate 1,2-dioxygenase)
- HIBCH (3-hydroxyisobutyryl-CoA hydrolase)
- HMGCL (3-hydroxy-3-methylglutaryl-CoA lyase)
- HPD (4-hydroxyphenylpyruvate dioxygenase)
- IVD (isovaleryl-CoA dehydrogenase)
- LMBRD1 (LMBR1 domain containing 1)
- MAT1A (methionine adenosyltransferase 1A)
- MCCC2 (methylcrotonyl-CoA carboxylase subunit 2)
- MMAA (metabolism of cobalamin associated A)
- MMAB (metabolism of cobalamin associated B)
- MMACHC (metabolism of cobalamin associated C)
- MMADHC (metabolism of cobalamin associated D)
- MMUT (methylmalonyl-CoA mutase)
- MOCS1 (molybdenum cofactor synthesis 1)
- MOCS2 (molybdenum cofactor synthesis 2)
- MRPL3 (mitochondrial ribosomal protein L3)
- MTHFR (methylenetetrahydrofolate reductase)
- MTO1 (mitochondrial tRNA translation optimization 1)
- MTR (5-methyltetrahydrofolate-homocysteine methyltransferase)
- MTRR (5-methyltetrahydrofolate-homocysteine methyltransferase reductase)
- NAGA (alpha-N-acetylgalactosaminidase)
- NEU1 (neuraminidase 1)
- OCRL (OCRL inositol polyphosphate-5-phosphatase)
- OTC (ornithine transcarbamylase)
- PAH (phenylalanine hydroxylase)
- PC (pyruvate carboxylase)
- PCBD1 (pterin-4 alpha-carbinolamine dehydratase 1)
- PCCA (propionyl-CoA carboxylase subunit alpha)
- PCCB (propionyl-CoA carboxylase subunit beta)
- PDHA1 (pyruvate dehydrogenase E1 subunit alpha 1)
- PDHX (pyruvate dehydrogenase complex component X)
- PET100 (PET100 cytochrome c oxidase chaperone)
- PEX1 (peroxisomal biogenesis factor 1)
- PEX5 (peroxisomal biogenesis factor 5)
- PLOD2 (procollagen-lysine,2-oxoglutarate 5-dioxygenase 2)
- POLG (DNA polymerase gamma, catalytic subunit)
- PPM1B (protein phosphatase, Mg2+/Mn2+ dependent 1B)
- PREPL (prolyl endopeptidase like)
- PRODH (proline dehydrogenase 1)
- PSAT1 (phosphoserine aminotransferase 1)
- PTS (6-pyruvoyltetrahydropterin synthase)
- QDPR (quinoid dihydropteridine reductase)
- RRM2B (ribonucleotide reductase regulatory TP53 inducible subunit M2B)
- SERAC1 (serine active site containing 1)
- SKIC3 (SKI3 subunit of superkiller complex)
- SLC19A2 (solute carrier family 19 member 2)
- SLC1A1 (solute carrier family 1 member 1)
- SLC25A13 (solute carrier family 25 member 13)
- SLC25A15 (solute carrier family 25 member 15)
- SLC2A2 (solute carrier family 2 member 2)
- SLC34A1 (solute carrier family 34 member 1)
- SLC36A2 (solute carrier family 36 member 2)
- SLC3A1 (solute carrier family 3 member 1)
- SLC6A19 (solute carrier family 6 member 19)
- SLC6A20 (solute carrier family 6 member 20)
- SLC7A9 (solute carrier family 7 member 9)
- SPINK5 (serine peptidase inhibitor Kazal type 5)
- SPR (sepiapterin reductase)
- SQSTM1 (sequestosome 1)
- SUCLA2 (succinate-CoA ligase ADP-forming subunit beta)
- SUCLG1 (succinate-CoA ligase GDP/ADP-forming subunit alpha)
- SUOX (sulfite oxidase)
- TACO1 (translational activator of cytochrome c oxidase I)
- TAT (tyrosine aminotransferase)
- TK2 (thymidine kinase 2)
- TMEM70 (transmembrane protein 70)
- TNFRSF11A (TNF receptor superfamily member 11a)
- TNFRSF11B (TNF receptor superfamily member 11b)
- UMPS (uridine monophosphate synthetase)
- VIPAS39 (VPS33B interacting protein, apical-basolateral polarity regulator, spe-39 homolog)
- VPS33B (VPS33B late endosome and lysosome associated)

Set: abnormality of amino acid metabolism
Abnormality of an amino acid metabolic process. (Human Phenotype Ontology, HP_0004337)
Link: http://compbio.charite.de/hpoweb/showterm?id=HP:0004337
